Organism: Escherichia coli K-12
Source: Gene Ontology annotations
Aspect: biological process
Evidence codes: IEA electronic annotation

Genes annotated directly: involved in, IEA (4):
- mtlD (mannitol-1-phosphate 5-dehydrogenase)
- uxuB (D-mannonate oxidoreductase)
- ydfI (putative oxidoreductase YdfI)
- yeiQ (putative oxidoreductase YeiQ)

GO term: mannitol metabolic process
The chemical reactions and pathways involving mannitol, the alditol derived from D-mannose by reduction of the aldehyde group.
Identifier: GO:0019594
Synonyms: mannitol metabolism
Parent terms: is a hexitol metabolic process
Child terms with annotated genes: mannitol catabolic process (1)
